# PITX1 (paired like homeodomain 1)

Organism: Homo sapiens
Source: ChEA3 tissue library, cervix
Content: genes co-expressed with the factor in samples of this tissue

Co-expressed genes (300):
SH3GL1, HSPB1, ZBTB7A, PDZK1IP1, NHERF1, SLC37A1, HPCAL1, SAMD4B, PAK4, NFIC, CCDC85B, FBRS, ZNF219, ATP6V0D1, TOLLIP, PHLDB3, CSNK1G2, SCAF1, SECTM1, TICAM1, SOX18, RAB11B, JUND, TRAV23DV6, CXXC5,
ATP5F1D, STRN4, ZBTB7B, STK40, BICRA, RARG, UBALD2, SHANK3, FOXP4, NINJ1, CNFN, IGHV1-14, ARHGAP4, AP2A1, BUB1B-PAK6, CASZ1, FBRSL1, EPS8L1, TRAJ3, IGHJ2P, NRARP, NFKBIB, FGFR3, RBM42, TRBV3-1,
PKN1, ZNF865, TUBGCP2, CSK, POLR2L, ALKBH7, TP73, PRR12, HIVEP3, TRAV2, PPDPF, MAP2K2, MBD6, DEAF1, CDC42EP4, LYPD3, GRAP2, RFX1, PTP4A3, FOXO6, LOC440461, FAM3A, DOT1L, CAPG, GNB2,
SNX8, HCG4P5, RP11-48O20.5, ZBTB7C, ZNF787, WBP2, TRBV9, IGHV3OR15-7, NOTCH3, MOGAT2, TWF2, GIMAP1-GIMAP5, LMTK3, GAK, PFN1, ARHGAP27, TRAJ34, TBC1D10A, TMEM79, SH2B2, KMT2B, ESPN, NIBAN2, NHSL3, MRPL4,
TRAJ9, PDK2, S100A9, FLOT2, PIAS4, MED25, MAP2K7, TRBJ2-6, EPN1, ZNF703, EVPL, RAB5C, PWWP2B, ZFHX3, IGLV1-36, MAP1S, ARSH, SCAND1, SHKBP1, CEBPB, GNA11, GADD45GIP1, CEBPD, TLX2, ARF1,
ARL8A, IQSEC2, COPE, TRBV19, FKBP8, IGHV3-35, RP11-427P5.2, NANOGP2, HINT2P1, CYB5R3, SP2, TRAJ51, PCP4L1, NCOR2, PKP3, AQP3, CLDN4, DTX2, CRYBG2, ZNF579, ZMIZ2, LPA, A4GALT, ESAM, GNAI2,
ARHGDIA, TRAJ33, CERS3, ARHGEF1, TNFRSF4, LMNA, RHBDF2, TRBV24-1, FAAH, TRAJ1, NECTIN4, CAPN11, SIPA1, ATP6V0C, MICALL2, G6PD, LAGE3, PGLYRP3, EMP3, TRBV6-2, TRAJ19, NR2F6, PHLDA2, ZNF444, WNK2,
SERF2, CTSD, GET4, GSK3A, CDR2L, LLNLF-173C4.2, MYO3A, KEAP1, LY6E, DPP9, SIT1, TRBJ1-6, RNASEK, MKNK2, TRAJ7, KRTCAP2, TLE5, VPS37B, CLPP, IGLV4-69, IGHV3OR16-8, C1QTNF1, RPS16, MIF, APLNR,
SOX21, MRPL41, ZNF628, PLCB2, RNF187, PGAP6, COTL1, EEIG1, NAPA, LRCH4, DTX2P1, IGHV1-24, SLCO2B1, NR1H2, PMF1, SEMA3F, CRELD2, LMAN2, PTBP1, BAP1, RHOG, RPL36, TRBV15, GZMM, ECH1,
ZNRF2P1, NUDT1, HSPG2, TRIR, GIPC1, KCNAB2, PLPPR2, CTU1, OAZ1, GPX4, CDCA4P2, TRBV5-6, TCF3P1, BTBD2, ALDH16A1, RP11-80H5.5, LRRC26, PIGR, TNK2, HR, NICOL1, RAB35, ISOC2, INAFM1, GTPBP6,
XAGE1A, NELFB, MTSS2, MRPS17P5, TRAJ29, FOXN1, TRBV18, EPS8L2, IGHV1-3, ORAI1, CLPTM1, NELFA, GJD3, CLTB, KRT16, FLYWCH2, KLF16, CCR8, MRPS34, TRAJ22, OAF, RHCG, TAF6, PTMS, USF2,
AC112497.1, PLXNB3, PRKD2, AGPAT3, AC005794.1, CYBA, EDN2, AC136616.2, SLC25A6, ADH7, MZT2B, RP11-977G19.10, RNF126, PIK3R2, CCDC124, MOB2, CDC42EP1, TRAJ10, AMN, IGLV10-54, ASPHD1, CD79B, HRAS, RELB, H3C11
